# peptidyl-asparagine modification

Organism: Homo sapiens
Source: Harmonizome dataset GO Biological Process Annotations 2015
Set type: biological process

The modification of peptidyl-asparagine. (Gene Ontology, GO_0018196)

Genes (125):
- ALG1 (ALG1 chitobiosyldiphosphodolichol beta-mannosyltransferase)
- ALG10 (ALG10 alpha-1,2-glucosyltransferase)
- ALG10B (ALG10 alpha-1,2-glucosyltransferase B)
- ALG11 (ALG11 alpha-1,2-mannosyltransferase)
- ALG12 (ALG12 alpha-1,6-mannosyltransferase)
- ALG13 (ALG13 UDP-N-acetylglucosaminyltransferase subunit)
- ALG14 (ALG14 UDP-N-acetylglucosaminyltransferase subunit)
- ALG2 (ALG2 alpha-1,3/1,6-mannosyltransferase)
- ALG3 (ALG3 alpha-1,3- mannosyltransferase)
- ALG5 (ALG5 dolichyl-phosphate beta-glucosyltransferase)
- ALG6 (ALG6 alpha-1,3-glucosyltransferase)
- ALG8 (ALG8 alpha-1,3-glucosyltransferase)
- ALG9 (ALG9 alpha-1,2-mannosyltransferase)
- B4GALT1 (beta-1,4-galactosyltransferase 1)
- B4GALT2 (beta-1,4-galactosyltransferase 2)
- B4GALT3 (beta-1,4-galactosyltransferase 3)
- B4GALT4 (beta-1,4-galactosyltransferase 4)
- B4GALT5 (beta-1,4-galactosyltransferase 5)
- B4GALT6 (beta-1,4-galactosyltransferase 6)
- CALR (calreticulin)
- CANX (calnexin)
- CMAS (cytidine monophosphate N-acetylneuraminic acid synthetase)
- CTSA (cathepsin A)
- DAD1 (defender against cell death 1)
- DDOST (dolichyl-diphosphooligosaccharide--protein glycosyltransferase non-catalytic subunit)
- DERL3 (derlin 3)
- DHDDS (dehydrodolichyl diphosphate synthase subunit)
- DOLK (dolichol kinase)
- DOLPP1 (dolichyldiphosphatase 1)
- DPAGT1 (dolichyl-phosphate N-acetylglucosaminephosphotransferase 1)
- DPM1 (dolichyl-phosphate mannosyltransferase subunit 1, catalytic)
- DPM2 (dolichyl-phosphate mannosyltransferase subunit 2, regulatory)
- DPM3 (dolichyl-phosphate mannosyltransferase subunit 3, regulatory)
- EDEM1 (ER degradation enhancing alpha-mannosidase like protein 1)
- EDEM2 (ER degradation enhancing alpha-mannosidase like protein 2)
- EDEM3 (ER degradation enhancing alpha-mannosidase like protein 3)
- FUT8 (fucosyltransferase 8)
- GANAB (glucosidase II alpha subunit)
- GFPT1 (glutamine--fructose-6-phosphate transaminase 1)
- GFPT2 (glutamine--fructose-6-phosphate transaminase 2)
- GLB1 (galactosidase beta 1)
- GMPPA (GDP-mannose pyrophosphorylase A)
- GMPPB (GDP-mannose pyrophosphorylase B)
- GNE (glucosamine (UDP-N-acetyl)-2-epimerase/N-acetylmannosamine kinase)
- GNPNAT1 (glucosamine-phosphate N-acetyltransferase 1)
- HIF1AN (hypoxia inducible factor 1 subunit alpha inhibitor)
- LMAN1 (lectin, mannose binding 1)
- MAGT1 (magnesium transporter 1)
- MAN1A1 (mannosidase alpha class 1A member 1)
- MAN1A2 (mannosidase alpha class 1A member 2)
- MAN1B1 (mannosidase alpha class 1B member 1)
- MAN1C1 (mannosidase alpha class 1C member 1)
- MAN2A1 (mannosidase alpha class 2A member 1)
- MAN2A2 (mannosidase alpha class 2A member 2)
- MANEA (mannosidase endo-alpha)
- MCFD2 (multiple coagulation factor deficiency 2, ER cargo receptor complex subunit)
- MGAT1 (alpha-1,3-mannosyl-glycoprotein 2-beta-N-acetylglucosaminyltransferase)
- MGAT2 (alpha-1,6-mannosyl-glycoprotein 2-beta-N-acetylglucosaminyltransferase)
- MGAT3 (beta-1,4-mannosyl-glycoprotein 4-beta-N-acetylglucosaminyltransferase)
- MGAT4A (alpha-1,3-mannosyl-glycoprotein 4-beta-N-acetylglucosaminyltransferase A)
- MGAT4B (alpha-1,3-mannosyl-glycoprotein 4-beta-N-acetylglucosaminyltransferase B)
- MGAT4C (MGAT4 family member C)
- MGAT5 (alpha-1,6-mannosylglycoprotein 6-beta-N-acetylglucosaminyltransferase)
- MLEC (malectin)
- MOGS (mannosyl-oligosaccharide glucosidase)
- MPI (mannose phosphate isomerase)
- MVD (mevalonate diphosphate decarboxylase)
- NANP (N-acetylneuraminic acid phosphatase)
- NANS (N-acetylneuraminate synthase)
- NEU1 (neuraminidase 1)
- NEU2 (neuraminidase 2)
- NEU3 (neuraminidase 3)
- NEU4 (neuraminidase 4)
- NPL (N-acetylneuraminate pyruvate lyase)
- OSTC (oligosaccharyltransferase complex non-catalytic subunit)
- PDIA3 (protein disulfide isomerase family A member 3)
- PGM3 (phosphoglucomutase 3)
- PMM1 (phosphomannomutase 1)
- PMM2 (phosphomannomutase 2)
- PREB (prolactin regulatory element binding)
- PRKCSH (PRKCSH beta subunit of glucosidase II)
- RFT1 (RFT1 glycolipid translocator homolog)
- RPN1 (ribophorin I)
- RPN2 (ribophorin II)
- SAR1B (secretion associated Ras related GTPase 1B)
- SEC13 (SEC13 homolog, nuclear pore and COPII component)
- SEC23A (SEC23 homolog A, COPII component)
- SEC24A (SEC24 homolog A, COPII component)
- SEC24B (SEC24 homolog B, COPII component)
- SEC24C (SEC24 homolog C, COPII component)
- SEC24D (SEC24 homolog D, COPII component)
- SEC31A (SEC31 homolog A, COPII component)
- SLC17A5 (solute carrier family 17 member 5)
- SLC35A1 (solute carrier family 35 member A1)
- SRD5A3 (steroid 5 alpha-reductase 3)
- ST3GAL1 (ST3 beta-galactoside alpha-2,3-sialyltransferase 1)
- ST3GAL2 (ST3 beta-galactoside alpha-2,3-sialyltransferase 2)
- ST3GAL3 (ST3 beta-galactoside alpha-2,3-sialyltransferase 3)
- ST3GAL4 (ST3 beta-galactoside alpha-2,3-sialyltransferase 4)
- ST3GAL5 (ST3 beta-galactoside alpha-2,3-sialyltransferase 5)
- ST3GAL6 (ST3 beta-galactoside alpha-2,3-sialyltransferase 6)
- ST6GAL1 (ST6 beta-galactoside alpha-2,6-sialyltransferase 1)
- ST6GAL2 (ST6 beta-galactoside alpha-2,6-sialyltransferase 2)
- ST6GALNAC1 (ST6 N-acetylgalactosaminide alpha-2,6-sialyltransferase 1)
- ST6GALNAC2 (ST6 N-acetylgalactosaminide alpha-2,6-sialyltransferase 2)
- ST6GALNAC3 (ST6 N-acetylgalactosaminide alpha-2,6-sialyltransferase 3)
- ST6GALNAC4 (ST6 N-acetylgalactosaminide alpha-2,6-sialyltransferase 4)
- ST6GALNAC5 (ST6 N-acetylgalactosaminide alpha-2,6-sialyltransferase 5)
- ST6GALNAC6 (ST6 N-acetylgalactosaminide alpha-2,6-sialyltransferase 6)
- ST8SIA1 (ST8 alpha-N-acetyl-neuraminide alpha-2,8-sialyltransferase 1)
- ST8SIA2 (ST8 alpha-N-acetyl-neuraminide alpha-2,8-sialyltransferase 2)
- ST8SIA3 (ST8 alpha-N-acetyl-neuraminide alpha-2,8-sialyltransferase 3)
- ST8SIA4 (ST8 alpha-N-acetyl-neuraminide alpha-2,8-sialyltransferase 4)
- ST8SIA5 (ST8 alpha-N-acetyl-neuraminide alpha-2,8-sialyltransferase 5)
- ST8SIA6 (ST8 alpha-N-acetyl-neuraminide alpha-2,8-sialyltransferase 6)
- STT3A (STT3 oligosaccharyltransferase complex catalytic subunit A)
- STT3B (STT3 oligosaccharyltransferase complex catalytic subunit B)
- SYVN1 (synoviolin 1)
- TUSC3 (tumor suppressor candidate 3)
- UAP1 (UDP-N-acetylglucosamine pyrophosphorylase 1)
- UBE2G2 (ubiquitin conjugating enzyme E2 G2)
- UBE2J1 (ubiquitin conjugating enzyme E2 J1)
- UGGT1 (UDP-glucose glycoprotein glucosyltransferase 1)
- UGGT2 (UDP-glucose glycoprotein glucosyltransferase 2)
- VCP (valosin containing protein)

Link: http://amigo.geneontology.org/amigo/term/GO:0018196
